ZNF419 (zinc finger protein 419)
Homo sapiens, ChEA3 tissue library, fibroblast

Content: genes co-expressed with the factor in samples of this tissue

Co-expressed genes (300):
ZNF506, CA5A, SPATA17, ZNF397, XKR4, SLC36A2, MOGAT3, RP11-111M22.2, ZNF891, RPS6KA5, SLC29A4, RBM22P2, ZNF320, PTAFR, ZDHHC15, CD226, FFAR2, SLC3A1, CCR4, TOGARAM2, SH2D3A, RBFOX3, ZNF527, MGAT4C, U2AF1L4,
CACNA1D, DNASE1, LIPH, CHST6, HIF3A, ZNF26, LLNLF-187D8.1, PTK6, KLRD1, RP11-44M6.3, ARHGEF26, KCNB1, KYNU, ZNF268, MARVELD3, TIPE1, FAM221A, PRKN, BTBD7P1, KLHL30, EFCAB11, RSKR, TRIM41, TTC39C, TNFRSF25,
CNR2, IL5RA, TRIM72, PDE11A, HLA-DQA1, FAM227A, IKZF3, RAD52, PCDHB1, PTGES3L, RP5-994D16.11, KIAA1210, INTU, GCNT3, ZNF70, ZBTB25, NPFFR1, ERCC4, KLHL33, GPALPP1, HOMER2, P2RX4, CCDC180, NEK5, PDZD7,
TMEM40, CRPPA, STARD9, PGBD4, CFAP92, BCL2L15, ABHD18, DMAC2L, GRIN2A, GDPGP1, ZBTB8B, FGF12, FBXL17, LRRC4C, MTO1, HINFP, AMER3, COX6B2, PLD5, REXO1L1P, ZNF570, RP11-503N18.5, ZBTB20, SLC26A4, RRN3P3,
TMEM144, DOCK8, NPAS3, ARID3A, RP1-34L19.1, AC000367.1, EYS, STRIP2, ZNF578, GPR157, SLITRK5, RAD51C, BCDIN3D, RGS9, UNC80, RP11-10O17.1, SLITRK4, TRPM4, TTC7B, RSRC1, TOX4, HNRNPA1P54, RHD, OPRD1, TMEM68,
HTN1, SERPINA10, RP11-617J18.1, RNFT2, MYH7B, CCDC122, MPZL3, ZNF280B, ZNF557, EFR3B, KIR3DX1, LANCL3, C16orf54, CARD8, PIAS2, SPMIP5, SPATA4, PCDHA4, RP11-307A17.2, ZNF333, MIA2, MTHFD2P1, CCDC125, CACNA1A, CFAP157,
EPB41L4A, PER2, KCNMB1, CNKSR3, TIMM50, RP11-93O17.2, STK31, CDC20B, OPA3, EMP2, PPM1N, SYTL1, PDE6A, C4BPB, CNKSR2, ZYG11A, ZNF713, ZNG1E, HAMP, LRRC37A, MORN3, ZNF793, ERBB3, DCUN1D3, SULT1A1,
CCDC30, TIAL1, SLFN12L, CIMIP5, C2orf81, MMACHC, FAM184B, NIBAN3, ZSWIM1, TNRC6B, TAF8, ABCB9, PPARA, MS4A10, KCNJ15, RPL32P3, AC008072.1, PRRG4, ZNF785, METTL2A, KCNJ3, CHST12, PLEKHA3, SHOX, ZNF652,
RNF125, C12orf76, ITPRIPL1, GYG2P1, AC156455.2, PRRT2, RP11-153M7.3, C4orf36, ATP10B, AP4S1, CADPS, MYO15A, DPP6, TMEM145, CTD-2521M24.4, CFAP69, CCNB3P1, ZNF169, LINC02210, FRRS1L, SYT14, GPLD1, ASPA, BORCS8, ANKS1B,
ZNF562, ZNF100, SHROOM1, SLC43A2, UBTFL9, FAM124A, ZNF546, TSLIG3C, METTL21A, MBD5, METTL16, GSDMA, RPL21P135, FBXL20, C10orf67, DAAM1, SPN, ZFP14, ZNF445, ITGAX, SUZ12P1, MEIOC, ACSF3, UNC79, PPIL6,
BAG4, MYLK3, CRX, ELAPOR1, MIGA1, CAMK2B, RP11-334E6.2, GNG7, TNFRSF13C, RPSAP48, ASRGL1, XKR9, RP11-451G4.2, GPR37L1, RAB12, OR7E94P, USP49, SRCIN1, SLC6A20, HMGN1P14, CYP3A5, AFMID, ZNF383, PXMP4, HNRNPA1P40,
VAMP2, TRIM38, LDB3, GP2, SCRG1, ADNP, HERC2P8, MACC1, P2RX5-TAX1BP3, MEFV, ACSL6, PTGIR, L2HGDH, CD33, PRCP, HERC2P5, PRRT3, LTB4R, ICA1L, INPP5B, COMMD4, AC004813.1, MDM4, ACOT11, NOX4
